Organism: Rattus norvegicus
Source: Rat Genome Database disease ontology annotations
Evidence codes: ISO sequence orthology; ISS sequence or structural similarity

Genes annotated directly (24):
- Epm2a (EPM2A glucan phosphatase, laforin): ISO from ClinVar PMID:10932264; ISO from CTD PMID:25401298; ISO PMID:9771710
- Tsc1 (TSC complex subunit 1): ISO from CTD PMID:17484760
- Prickle1 (prickle planar cell polarity protein 1): ISO from ClinVar PMID:17576681; ISO from ClinVar PMID:18414213
- Nhlrc1 (NHL repeat containing E3 ubiquitin protein ligase 1): ISO from CTD PMID:25401298
- Gosr2 (golgi SNAP receptor complex member 2): ISO from CTD; ISO from ClinVar PMID:16199547; ISO from ClinVar PMID:28492532
- Prnp (prion protein): ISO from CTD PMID:25401298
- Tbc1d24 (TBC1 domain family, member 24): ISO from CTD PMID:25401298; ISO from ClinVar PMID:25401298
- Tpp1 (tripeptidyl peptidase 1): ISO from ClinVar
- Cln6 (CLN6, transmembrane ER protein): ISO from CTD PMID:25401298
- Cln3 (CLN3 lysosomal/endosomal transmembrane protein, battenin): ISO from ClinVar PMID:25741868
- Cln5 (CLN5 lysosomal BMP synthase): ISO from ClinVar PMID:18414213
- Kcnc1 (potassium voltage-gated channel subfamily C member 1): ISO from CTD PMID:25401298; ISO from ClinVar PMID:25401298
- Cstb (cystatin B): ISO from ClinVar PMID:15329070; ISO from ClinVar PMID:15483648
- Atn1 (atrophin 1): ISO from CTD PMID:10814707
- Serpini1 (serpin family I member 1): ISO from CTD PMID:25401298
- Scarb2 (scavenger receptor class B, member 2): ISO from ClinVar PMID:15364701; ISO from ClinVar PMID:16199547; ISS from MouseDO
- Kctd7 (potassium channel tetramerization domain containing 7): ISO from ClinVar PMID:16199547
- Neu1 (neuraminidase 1): ISO from CTD PMID:25401298
- Dnajc5 (DnaJ heat shock protein family (Hsp40) member C5): ISO from ClinVar PMID:25741868
- Afg3l2 (AFG3 like matrix AAA peptidase subunit 2): ISO from CTD PMID:25401298
- Optn (optineurin): ISO PMID:12379221; ISO PMID:22318854
- Prickle2 (prickle planar cell polarity protein 2): ISO from ClinVar PMID:25741868
- Sacs (sacsin molecular chaperone): ISO from CTD PMID:25401298
- Fbxl3 (F-box and leucine-rich repeat protein 3): ISO from ClinVar PMID:18414213

Genes annotated directly: ISO from CTD (4):
- Prdm8 (PR/SET domain 8)
- Cers1 (ceramide synthase 1)
- Lmnb2 (lamin B2)
- Chd2 (chromodomain helicase DNA binding protein 2)

Further genes annotated to more specific terms (11):
- Il1b (interleukin 1 beta)
- Il1a (interleukin 1 alpha)
- Slc7a6os (solute carrier family 7, member 6 opposite strand)
- Kcnh8 (potassium voltage-gated channel subfamily H member 8)
- Abca2 (ATP binding cassette subfamily A member 2)
- Polg (DNA polymerase gamma, catalytic subunit)
- mt-Cytb (cytochrome b, mitochondrial)
- Asah1 (N-acylsphingosine amidohydrolase 1)
- Twnk (twinkle mtDNA helicase)
- Fbn2 (fibrillin 2)
- Sema6b (semaphorin 6B)

Disease: progressive myoclonus epilepsy
A variable age at onset electroclinical syndrome characterized by a relentlessly progressive disease course until death.
Identifier: DOID:891
Synonyms: atypical inclusion body disease; atypical inclusion-body diseases; Biotin-Responsive Encephalopathies; Biotin Responsive Encephalopathy; Familial Progressive Myoclonic Epilepsy; May White syndrome
Parent terms: is a variable age at onset electroclinical syndrome; is a Myoclonic Epilepsies
Child terms with annotated genes: dentatorubral-pallidoluysian atrophy (1); sensory ataxic neuropathy, dysarthria, and ophthalmoparesis (5); progressive myoclonus epilepsy 4 (2); progressive myoclonus epilepsy 10 (1); progressive myoclonus epilepsy 3 (1); progressive myoclonus epilepsy 7 (1); progressive myoclonus epilepsy 6 (1); progressive myoclonus epilepsy 9 (1); progressive myoclonus epilepsy 8 (1); spinal muscular atrophy with progressive myoclonic epilepsy (1); MERRF Syndrome (3); Lafora disease (2); Unverricht-Lundborg syndrome (2); Progressive Myoclonus Epilepsy 12 (1); Progressive Myoclonus Epilepsy 11 (1); progressive myoclonus epilepsy 5 (3)
